GO term: TORC1 complex
Species: Xenopus tropicalis
Database: Gene Ontology annotations
Description: A protein complex that contains at least TOR (target of rapamycin) and Raptor (regulatory-associated protein of TOR), or orthologs of, in complex with other signaling components. Mediates the phosphorylation and activation of S6K. In Saccharomyces, the complex contains Kog1p, Lst8p, Tco89p, and either Tor1p or Tor2p.
Identifier: GO:0031931
Synonyms: nutrient sensitive complex; rapamycin and nutrient-sensitive TOR complex; TOR complex 1; TORC 1 complex; TORC1
Parent terms: is a TOR complex
Aspect: cellular component
Evidence codes: IBA biological aspect of ancestor; IEA electronic annotation

Genes annotated directly (3):
- mlst8 (MTOR associated protein, LST8 homolog): part of, IEA; IBA
- mtor (mechanistic target of rapamycin kinase): part of, IEA; IBA
- rptor (regulatory associated protein of MTOR, complex 1): part of, IEA; IBA
